Organism: Homo sapiens
Source: miEAA, miRTarBase mature

microRNAs (5):
- hsa-miR-1226-3p
- hsa-miR-16-5p
- hsa-miR-193b-3p
- hsa-miR-92a-3p
- hsa-miR-98-5p

microRNA set: RABGGTB
